# Decreased specific antibody response to protein-conjugated polysaccharide vaccine

Organism: Homo sapiens
Source: Human Phenotype Ontology gene annotations

A reduced ability to synthesize postvaccination antibodies against protein-conjugated polysaccharides in vaccines, as measured by antibody titer determination following vaccination.

Genes with this phenotype in their diseases (1):
- SEC61A1 (SEC61 translocon subunit alpha 1): immunodeficiency, common variable, 15 (OMIM:620670, 10/11)

Further genes annotated to more specific terms (5):
ALG12 BTK RAC2 RNF31 TOP2B

Identifier: HP:0410302
Parent terms: is a Decreased specific antibody response to vaccination
Child terms with annotated genes: Complete or near-complete absence of specific antibody response to protein-conjugated Haemophilus influenzae type b vaccine (1); Partial absence of specific antibody response to protein-conjugated Haemophilus influenzae type b vaccine (4)
